Organism: Homo sapiens
Source: Harmonizome dataset HuGE Navigator Gene-Phenotype Associations
Set type: phenotype
Association: gene-phenotype associations by automated GWAS curation
Measurement: genetic association by text-mining

Genes (15):
- ESR1 (estrogen receptor 1)
- F2 (coagulation factor II, thrombin)
- F5 (coagulation factor V)
- IFNG (interferon gamma)
- IL10 (interleukin 10)
- IL6 (interleukin 6)
- ITGB3 (integrin subunit beta 3)
- MMP9 (matrix metallopeptidase 9)
- MTHFR (methylenetetrahydrofolate reductase)
- MTRR (5-methyltetrahydrofolate-homocysteine methyltransferase reductase)
- NOS3 (nitric oxide synthase 3)
- PROCR (protein C receptor)
- SERPINE1 (serpin family E member 1)
- TGFB1 (transforming growth factor beta 1)
- TNF (tumor necrosis factor)

Set: Embryo Loss
